# regulation of cardiac muscle tissue development

Organism: Homo sapiens
Source: miEAA, miRPathDB GO Biological process mature

microRNAs (49):
- hsa-miR-199a-5p
- hsa-miR-204-5p
- hsa-miR-130b-3p
- hsa-miR-199a-3p
- hsa-miR-590-5p
- hsa-miR-7159-5p
- hsa-miR-144-3p
- hsa-miR-9-3p
- hsa-miR-141-3p
- hsa-miR-1-3p
- hsa-miR-5701
- hsa-miR-200b-3p
- hsa-miR-429
- hsa-miR-125a-5p
- hsa-miR-146a-5p
- hsa-miR-519c-3p
- hsa-miR-363-3p
- hsa-miR-200c-3p
- hsa-miR-582-5p
- hsa-miR-101-3p
- hsa-miR-182-5p
- hsa-miR-26a-5p
- hsa-miR-296-5p
- hsa-miR-22-3p
- hsa-miR-152-3p
- hsa-miR-574-3p
- hsa-miR-140-5p
- hsa-miR-9-5p
- hsa-miR-205-5p
- hsa-miR-24-3p
- hsa-miR-196b-5p
- hsa-miR-301b-3p
- hsa-miR-499a-3p
- hsa-miR-21-5p
- hsa-miR-214-3p
- hsa-miR-103a-3p
- hsa-miR-181a-5p
- hsa-miR-128-3p
- hsa-miR-130a-3p
- hsa-miR-19b-3p
- hsa-miR-497-5p
- hsa-miR-424-5p
- hsa-miR-19a-3p
- hsa-miR-106a-5p
- hsa-miR-34a-3p
- hsa-miR-203a-3p
- hsa-miR-34c-5p
- hsa-miR-135b-5p
- hsa-miR-200a-3p
